Organism: Saccharomyces cerevisiae
Source: UniBind robust binding sites
Method: ChIP-seq peaks with a well-placed motif match, within 500 bases of a transcription start site

Genes with a site, most supported first (480):
CAN1, YAP1801, MPC2, HIS4, HOM3, ORT1, CEM1, ISA1, ILV5, ARG7, ATG41, TKL1, YPR074W-A, GGC1, PHO8, ITR1, NIT1, ARG56, ARG4, CPA2, YMR1, AAT2, GID8, YNL103W-A, LEU4,
SAM4, PRM4, ASN1, QDR3, PYC2, UGA3, LYS14, ARO1, TRP4, ARO5, YGL118C, TRP5, YHL002C-A, HSE1, ARG3, ILV3, YJR018W, PUT3, ATP7, YNCL0039W, ERG2, TOM40, URE2, ARG8, YOL118C,
MCH4, PLP2, YOR283W, TEA1, SPO24, GDH3, HRA1, DRS2, YBL100W-C, ECM21, YBL044W, PFF1, YBR103C-A, YMC2, YBR144C, ADH5, RTC2, HIS7, ARO4, ILV6, IDP1, COX9, MCH1, YDL034W, GPR1,
RTK1, YDR010C, SEM1, YNCD0026W, ATO3, SMT3, VPR1, SSM4, YNCI0007C, MET28, YAP5, HIS1, ALD5, PTC2, TRP2, GAT1, RUF20, CDC14, SUP6, SAP4, YNCG0005W, STR3, ARO2, MET13, YGL014C-A,
PUF4, YNCG0023C, VHT1, DAP2, YHR028W-A, YHR070C-A, PCL5, MTC6, SPO12, APQ13, ARG2, PSF2, RPC17, YNCJ0018W, BNA1, TAH11, RPL43B, PXP2, NNF1, YJR154W, TRP3, YNCK0007W, APN1, MIN9, SKA1,
URA6, RAD5, UPS2, YLR169W, IFH1, LEU3, STB4, SNO1, SNZ1, MRPS17, GCV2, DSS1, HSH155, YNL228W, YNL226W, JJJ1, YNL179C, RHO5, NAF1, BSC5, RTG1, HST1, YOL037C, LEU9, YOR302W,
CPA1, YPL264C, POS5, CAR1, SRL4, NCR1, DBF20, YNCP0017C, KRE6, YAL063C-A, BDH2, YAL047W-A, GEM1, YAL034C-B, SFT2, RPL32, TEL1, ILS1, HEK2, RIB1, FLR1, HHT1, YBR013C, GRX7, PDX3,
SNR161, ZTA1, FMP23, BAP2, LYS2, CNS1, YBR190W, RPL21A, YBR209W, YNCB0017C, PRP5, AAG1, TRS20, MTC4, RIB5, VAC17, CHA1, AGP1, SNR65, THR4, LYS20, LHP1, SLC1, YNCD0005C, TPI1,
TGL2, YNCD0012W, YNCD0011W, AIM7, RPS13, SLU7, YNCD0013C, MSH6, COX26, SND1, HTA1, LYS4, AMD2, SUP2, PRP28, PEX5, YDR261W-A, YDR261W-B, YNCD0019C, GCN2, YDR341C, YNCD0028W, HKR1, YDR445C, YNCD0029C,
SDC1, TRS31, SNR13, YDR476C, SNF1, YDR524C-A, YDR524C-B, API2, CAB1, YIL092W, RSM25, YIL067C, SUP17, VHR1, TED1, LYS1, DLD3, SOM1, HHY1, YEL045C, GLY1, MCM3, MTC7, YEL034C-A, YNCE0005W,
YNCE0009C, YNCE0010W, HVG1, YER039C-A, GLN3, HMF1, PET117, ICL1, SUP19, YER068C-A, LDM1, ILV1, SNR52, YNCE0022C, YER147C-A, SPT15, YER148W-A, BUR6, YNCE0028C, TMT1, YER175W-A, SLO1, YER181C, YNCE0029C, CAF16,
SUF9, SMX2, LPD1, VTC2, MIC19, DCV1, SUP11, YNCF0009C, HIS2, YNCF0011C, YFR035C, CDC26, YNCF0014C, ADE57, MTO1, SKI8, ARO8, YNCG0004W, SUA5, SPO74, YNCG0007C, HSF1, YGL074C, PKP2, AGA2,
LEU1, BRP1, YNCG0025C, MUP1, YGR068W-A, VAS1, CLB1, YGR109W-A, YGR109W-B, YNCG0030C, CLD1, COG2, ASN2, YNCG0034W, GTO1, CYS4, YGR164W, MRPS35, YNCG0038C, YNCG0040C, YNCG0041W, SNG1, YCH1, ADE3, FOL2,
OCA5, RIM101, YHL015W-A, DUR3, RPL14B, DED81, YHR020W, AAP1, CIA2, YHR125W, YNCH0010C, DCD1, YHR145C, SUF8, CTR2, YHR175W-A, UTP9, SCH9, BAT1, PEX2, YJL211C, OPT1, ECM25, YJL202C, YJL197C-A,
RPS14B, YNCJ0005C, YNCJ0008W, SIP4, YNCJ0012W, YNCJ0011W, YJL020W-A, RAD26, STR2, MNS1, YJR146W, SRY1, YNCK0003W, DPH2, ACP1, YKL106C-A, AAT1, CWP2, YNCK0010W, MNR2, BLI1, OAR1, LPX2, YNCK0016W, YPT52,
GAP1, YKR040C, MRS4, GLG1, CCP1, DRE2, SIS2, YKR073C, YLL059C, TEN1, YNCL0002C, MNL2, RPL10, YLR076C, FMP25, YLR125W, YLR152C, ETS2-2, YNCL0032C, YLR294C, ATP14, EXG1, RPL26A, AFG2, ATR1,
YML116W-A, RPS18B, YNCM0009C, YMR105W-A, YKU80, YNCM0025C, RIM11, DDR48, YMR173W-A, ICY1, ZRC1, HOR7, ATR2, YKU70, SUP8, PFA3, SKP2, YNCN0004W, LAP3, NAR1, SIN4, ADE12, POP1, CHS1, NPR1,
TDA7, NRK1, CPT1, DGR1, ESBP6, YNCN0007W, YNCN0011W, HHF2, HHT2, FAP1, HRB1, MPP6, YNR025C, SOL1, LYS9, SNR49, BIO4, BIO3, PKH2, MHF1, MET22, ARG1, MDM38, LAG2, MIM1,
YNCO0008W, CMK2, YOR034C-A, HIR2, CKB2, IRC23, BUD21, ARP8, GSP2, MRM1, HIS3, ODC2, HRK1, YOR282W, DGK1, KAR9, CUB1, YPL261C, MRN1, ERI1, PNG1, SUT2, YNCP0010W, YMC1, SNR41,
SNR70, MET16, NUT2, GDB1, ATG13

Transcription factor: GCN4 (amino acid starvation-responsive transcription factor GCN4)
